GO term: acroblast
Species: Drosophila melanogaster
Database: Gene Ontology annotations
Description: A cone-shaped structure in the head of a spermatozoon, which is formed by the coalescence of Golgi fragments following the completion of meiosis. The acroblast is situated adjacent to the acrosomal vesicle.
Identifier: GO:0036063
Synonyms: spermatid acroblast
Parent terms: is a cellular anatomical structure; part of Golgi apparatus
Aspect: cellular component
Evidence codes: IDA direct assay

Genes annotated directly (5):
- brun (brunelleschi): located in, IDA PMID:19934220
- Cog7 (Component of oligomeric golgi complex 7): located in, IDA PMID:22946051
- gammaCOP (Coat Protein (coatomer) gamma): located in, IDA PMID:22553212
- rod (rough deal): located in, IDA PMID:22685323
- Zw10 (Zeste-white 10): located in, IDA PMID:22685323
